Organism: Homo sapiens
Source: Harmonizome dataset Pathway Commons Protein-Protein Interactions
Set type: interacting protein
Association: protein-protein associations from low-throughput or high-throughput protein-protein interaction data
Measurement: association by data aggregation

Genes (111):
ACBD3, AP1M1, AP1M2, APOA1, APOA2, APOA4, APOB, APOC2, APOC3, APOE, APOH, ATL3, ATP2A2, ATP2A3, CALR, CALU, CANX, CAPN1, CASC3, CD36, CHAF1B, CHI3L2, CKAP4, CLGN, CLN6,
COLGALT1, CREBBP, CTSD, DAB1, DAB2, DDX6, DHCR24, DNAJB11, DNAJC3, EDEM3, EFEMP1, ERGIC2, ERGIC3, ERLEC1, ERP44, EVL, FAM133B, FLT1, G3BP1, G3BP2, GANAB, H3C2, HLA-A, HM13, HSP90B1,
HSPA13, HSPA5, HSPA6, HSPA7, HSPH1, HYOU1, ITGA4, ITGAL, ITGB2, ITM2B, KIR3DL1, KIR3DL2, LDLRAP1, LIPC, LMAN1, LMAN2, LRPAP1, LSM12, MAGT1, MAP4, MCRIP2, MESD, MOGS, MYLIP, NGLY1,
OS9, PCSK9, PDIA3, PDIA4, PDIA5, PF4, PGRMC1, PHB1, PRKCSH, RAB5IF, RCN2, RHOC, RNF126, RNF5, RPN1, SDF2, SDF2L1, SDF4, SEC61A1, SEH1L, SEL1L, SERPINH1, SNX17, SSR4, SUMF2,
SUN1, TAB2, TMEM38B, TMEM43, TOR1A, TOR1AIP2, TRBC1, TRBV12-3, TXNDC5, UBC, UGGT1

Gene set: LDLR
low density lipoprotein receptor. The low density lipoprotein receptor (LDLR) gene family consists of cell surface proteins involved in receptor-mediated endocytosis of specific ligands. Low density lipoprotein (LDL) is normally bound at the cell membrane and taken into the cell ending up in lysosomes where the protein is degraded and the cholesterol is made available for repression of microsomal enzyme 3-hydroxy-3-methylglutaryl coenzyme A (HMG CoA) reductase, the rate-limiting step in cholesterol synthesis. At the same time, a reciprocal stimulation of cholesterol ester synthesis takes place. Mutations in this gene cause the autosomal dominant disorder, familial hypercholesterolemia. Alternate splicing results in multiple transcript variants.[provided by RefSeq, Sep 2010] (NCBI Entrez Gene Database, 3949)
Link: http://www.ncbi.nlm.nih.gov/gene/3949
